Relations of Homo sapiens MYO1G in curated interaction databases, through Pathway Commons

MYO1G interacts with ACTB (IntAct) [PMID 19968988]; CD177 (IntAct) [PMID 21193407]; CD247 (IntAct) [PMID 24502978]; CFTR (IntAct/BioGRID) [PMID 26618866, 29924966]; DCPS (BioGRID) [PMID 29478914]; E2F4 (BioGRID) [PMID 35253629]; NHLRC2 (BioGRID) [PMID 30397336]; RALA (BioGRID) [PMID 22939629]; RPL10 (IntAct/BioGRID) [PMID 26496610]; SRGAP2 (BioGRID) [PMID 19041431]; SVIL (BioGRID) [PMID 12202484]; TFRC (IntAct/BioGRID) [PMID 19968988]; THOC5 (IntAct/BioGRID) [PMID 26496610]; USP11 (BioGRID) [PMID 36490346].